Set: myotube cell development
Species: Homo sapiens
Database: Harmonizome dataset GO Biological Process Annotations 2025
Description: The process aimed at the progression of a myotube cell over time, from initial commitment of the cell to a specific fate, to the fully functional differentiated cell. Myotubes are multinucleated cells that are formed when proliferating myoblasts exit the cell cycle, differentiate and fuse. (Gene Ontology, GO_0014904)
Link: http://amigo.geneontology.org/amigo/term/GO:0014904
Set type: biological process
Association: gene-biological process associations from curated gene annotations
Measurement: association by literature curation

Genes (15):
- CAV2 (caveolin 2)
- MYORG (myogenesis regulating glycosidase)
- PPP3CB (protein phosphatase 3 catalytic subunit beta)
- ACTA1 (actin alpha 1, skeletal muscle)
- TMEM182 (transmembrane protein 182)
- KLHL40 (kelch like family member 40)
- MYOD1 (myogenic differentiation 1)
- ANHX (anomalous homeobox)
- SKI (SKI proto-oncogene)
- RYR1 (ryanodine receptor 1)
- SELENON (selenoprotein N)
- IGF1 (insulin like growth factor 1)
- PPP3CA (protein phosphatase 3 catalytic subunit alpha)
- SIX1 (SIX homeobox 1)
- LMOD3 (leiomodin 3)
